Organism: Homo sapiens
Source: Enrichr library Orphanet Augmented 2021
Set type: genes associated with a disease
Resource: http://www.orphadata.org/

Genes (101):
AC009336, AC255361, ACR, ADAMTSL1, AFAP1L1, APLN, ARHGEF15, BCAR1, BCL6B, C11orf91, C11orf96, C1QTNF5, CASKIN2, CASP12, CAVIN1, CBARP, CCDC188, CCM2L, CCN1, CDH5, CHST1, CIMAP1D, CLDN5, CLEC14A, CLEC4GP1,
COL4A2, CRTAC1, DHH, DIPK1B, DLL4, ECSCR, EGFL7, EHD2, FLNC, FNDC4, FOXC2, FOXD3, FOXS1, FZD4, GBX2, GGN, GNA11, GPIHBP1, GPR4, HOXB5, HOXB8, HOXD1, HOXD3, HOXD4, HOXD8,
HSPA12B, HSPG2, KDR, LAMA4, LCN6, LHX6, LRRC4B, MAPK11, MAPK12, MCAM, MMRN2, NES, NHERF2, NNMT, NOS3, NOTCH4, NR2F1, NR2F2, NRG2, NUMBL, P3H3, PDLIM4, PGF, PHLDB1, PLAT,
PMP22, RAMP2, RASIP1, RHOJ, ROBO4, SCARF2, SELE, SERPINH1, SHANK3, SMTN, SNAI1, SNCG, SOX17, SOX18, SPRY4, SRPX, SYDE1, TBX1, TBX18, TCF15, TDRD10, TGFB1I1, TIE1, TM4SF18, TNS2,
VWFP1

Gene list: 46,XY gonadal dysgenesis-motor and sensory neuropathy syndrome ORPHA:168563
